Transcription factor: ARGFX (arginine-fifty homeobox)
Species: Homo sapiens
Database: ChEA3 tissue library, skin
Content: genes co-expressed with the factor in samples of this tissue

Co-expressed genes (300):
COP1P1, RP11-10A2.1, IGHVIII-44, SDHCP4, RP11-1281K21.2, RP11-434I12.5, ATP5F1AP8, CYCSP39, RP13-313G19.2, GTF3AP5, AF196972.4, SNX18P1Y, RP11-493E3.2, RP11-197O8.1, UQCRHP2, RP11-497J7.2, RPSAP68, PSMC1P6, TAB3P1, RP11-344N10.4, PSMA3P1, CTD-2183H9.3, CTD-2015H6.2, RPL30P7, CCT6A2P,
RP11-318I4.2, FAM86LP, SLC9A7P1, FAM86MP, PPP1R2P2, UBA52P3, Z69890.1, EYA3, PDHA2, C9orf50, KRT18P65, TMEM97P1, RUNX1T1, RP11-21C4.4, XRCC6P3, NDUFB4P12, HNRNPA3P16, KRT18P58, RP11-1212A22.7, XGY1, AMIGO3, BTF3L4P3, RPL3P5, RP11-48B3.2, RP11-575C1.1,
TPM3P2, ADHFE1, ZNF137P, GAPDHP19, MAP2K1P1, WBP1LP2, RP11-1012A1.4, RP11-480O10.2, PDCL3P7, C7orf25, NLRP5, CTC-448F2.6, RP11-274B18.3, CTAGE16P, TCAM1P, AC011406.2, RP11-429P3.2, DENND10, IFT46, PPP1R2P5, GOLGA2P6, BICC1, DZANK1, RP3-520B18.1, CTD-2213F21.1,
GMPR2, RP11-332G1.1, WASHC3, SPACA3, AOX2P, RNPS1P1, RPLP1P13, ARMS2, TERF2, ZNF286A, RP11-112N19.2, ZNF843, RPL13AP23, RP11-796G6.1, GOLGA8H, SNX5P1, EIF4A2P5, RPL32P34, AC024082.3, RP11-466C23.5, ABHD14A, SUPT16HP1, AC011043.2, AC011841.1, RPS4XP15,
CTD-2530H12.5, NPHP1, RP11-64K7.1, RP11-615I16.1, CALM1P2, MYL12BP2, NPM1P33, TMEM217, RP11-190G13.4, FAM86KP, RP11-156F23.2, RP11-702H23.2, EEF1A1P28, RP11-561B11.1, DIO2, RP11-69L16.5, FTH1P25, FAM86FP, COPS4, DNAJC18, RP11-214O14.1, RPSAP31, RP11-534L20.4, DYNLT3, ATP6V0E1P2,
RPL3P3, FAM86GP, RPL3P11, RP11-423E7.1, CHN1, RP3-344J20.1, ZFP1, BCLAF1P1, RP11-123J14.1, S100A11P2, TOMM20L, LILRA2, RP11-379K17.5, CYP26C1, FOXD4, XRCC6P2, SDHD, ZNF271P, KRT18P8, RP11-481E4.1, PPP1CB, RP11-511H9.3, MRPS36P1, RP11-795H16.2, SLC30A10,
DDX18P6, ACTG1P21, DUSP5P1, KRT18P47, SKP1, GTF3C6, SAR1A, LACTB2, RGS2, SRP14, NFU1P1, MTCH2, ZNF585A, SEC14L4, RP11-115C21.4, RPS10P2, CIROZ, RP11-727A23.1, HNRNPA1P71, RP1-263J7.2, TCEAL7, MFAP1P1, RP11-288E14.2, DPYSL2, BECN2,
RASGRF1, PCMTD1P3, STAT2, CHP1, PSMC2, AC002984.2, RP11-54C4.2, MIR1915HG, HNRNPA1P6, CTD-2138O14.1, NDUFA5P2, CFAP97D1, SNX18P26, RP11-26H16.1, TAPBP, UBE2V1P6, RP11-288C17.3, SLC25A5P1, RPL21P111, RPL7P45, RPL23AP90, SOX4, TENT5C, RPL17P17, SUMO2P7,
PSMC1P2, FNIP1, RP11-169K16.8, ZNF23, PMPCB, CHRM2, ANXA2P2, PRXL2C, UBE3AP2, CHURC1, EEF1A1P29, PHACTR2, HIGD1AP12, RP11-49K24.6, ENPP7P2, KCTD9P2, CROCCP1, TBL1XR1, HOXD11, RP11-12M9.4, NDUFV2P1, TSPYL1, FTLP3, ALDH8A1, RP11-260N14.1,
RP3-352A20.1, RPL15P1, TMA16P1, RP11-89K11.1, SPDYE5, VSX1, RP11-528A10.2, UGT2B15, EEF1A1P8, SIGLEC8, HOXA10, KRT18P41, RPSAP29, AC018738.2, SRSF6, DNAJC22, RPSAP57, SEC22B, ANKRD10, WDR93, KRT18P48, RPS10P14, RP11-778D9.4, RPL30P4, HCST,
PPP3CA, GTPBP8, AP000357.4, ADRA1A, RP11-111K18.1, CAGE1, HMGB1P26, FAM86C2P, RP11-134K13.2, CYCSP24, ZNF490, MTCL1P1, CYP3A43, TLR10, IAH1, RP11-75A9.3, CTC-436P18.5, LASP1NB, CCDC12, HSPE1P16, GAPDHP71, RPS26P15, ACTMAP, BEX3, RP1-272E8.1,
ARHGAP42P4, NDUFA5P12, RP11-196I18.3, ALDH6A1, SPAG7, PSMD10, RP11-553P9.1, RP11-745I13.1, RBMS3, POLN, RP11-574M7.2, RP3-454G6.2, RPL15P18, ARB2A, NPM1P34, RP11-403N16.5, NIPSNAP3B, GAPDHP70, DCTN6, RBPMSLP, CCNJL, CNP, GAPDHP74, DENND10P1, NBPF17P
